Organism: Mus musculus
Source: Enrichr library MGI Mammalian Phenotype Level 4 2024
Set type: genes associated with a phenotype
Resource: http://www.informatics.jax.org/

Genes (676):
Lrpprc, E2f4, Trim59, Cenpa, Mecr, Pibf1, Ppard, Cops8, Gjb2, Rbpj, Rnf7, Bcar1, Ndufb5, Magoh, Aloxe3, Bub1b, Igf2, Lias, Chp1, Rest, Paxip1, Ern1, Rpl38, Fgfr1, Myl7,
Rb1cc1, Tgif1, Smad4, Cnbp, Pth1r, Rbms1, Kat2a, Ptpn23, Tcof1, Rdh10, Glmn, Mapk1, Tmem100, Nhlrc2, Ube2c, Bmpr2, L3mbtl2, Tet1, Fgd1, Slc36a1, ERVFRD-1, Ccnq, Zfp148, Rybp, Bltp1,
Tgfbr2, Phgdh, Parva, Pcnp, Eif3e, Akap13, Nr2f1, Ppp1r35, Mpi, Dph1, Grk2, Slc25a32, Tonsl, Larp1, Ptprb, Nsmce1, Cripto, Brd1, Elf5, Cep20, Flrt3, Coq6, Sox17, Pign, Pofut1,
Gtf2i, Smo, Grb10, Tal1, Dnm1l, Cdan1, Foxh1, Eef1d, Zc3h13, Cand1, Nkx2-5, Traip, Lgr4, Emg1, Tsc1, Ppox, Rnh1, Pigq, Wdr48, Actr5, Fgfr2, Notch1, Kirrel1, Ipmk, Fbxw7,
St14, Srd5a3, Ipo9, Champ1, Sumo2, Hspd1, Xbp1, Brd4, Myc, Arc, Csk, Erg, Smad5, Irx1, Ryr2, Trappc4, Smad2, Rad9b, Nobox, Gata2, Tnnt2, Atad3a, Hsd17b12, Acvrl1, Efnb2, Mib1,
C1galt1c1, Axin1, Fdft1, Slc39a4, Dcp1a, Mdh2, Pparg, Slc19a1, Rfc1, Myh10, Gnpda1, Alg8, Opa1, Tubgcp4, Tbx1, Dpy30, Zbtb17, Ptprj, Ercc1, Chrnd, Greb1l, Jun, Rpl29, Pcsk5, Brap, Gtf2ird1,
Apex1, Arf4, Wasl, P4hb, Amot, Ezh2, Sp2, Tmem70, Hk2, Hif1a, Pcgf1, T, Ywhaq, Lztfl1, Mtfmt, Mttp, Frs2, Ube2l3, Ccm2, Ttn, Btaf1, Taf13, Actb, Cox7c, Pepd,
Huwe1, Tcerg1, Trim33, Cops5, Xrcc2, Abca1, Apela, Gjb3, Slc39a1, Lama1, Fbxl5, Sptlc1, Zfp36l1, Sufu, Pik3c2a, Mab21l2, Flt4, Tsc2, Ints10, Pex5, Myocd, Rexo1, Tfdp1, Itpk1, Sass6,
Otx2, HLA-DOA, Mdm2, Lats2, Cep83, Smyd1, Fen1, Dll4, Myrf, Hmox1, Dennd1a, Dad1, Smg6, Ptpn11, Numb, Fzr1, Eif3m, Carnmt1, Casc3, Atp1b1, Stim1, Slc30a9, Cenpc1, Shh, Klf8,
Myl2, Ryk, Nsmce2, Ccnc, Vcl, Sox2, Ankmy2, Elp3, Arglu1, Mesp1, Slc20a1, Snai1, Slc25a1, Pik3ca, Asf1a, Gne, Prpf8, Kdm8, Rbm24, Cops3, Krit1, 4933427D14Rik, Cycs, Ccdc186, Slc39a2,
Ddx3x, Pcgf6, Rnf31, Arhgef12, a, Dhx30, Zfp503, Esrrb, Esrp1, Colgalt1, Folr1, Rbm12, Cnot10, Rasip1, Sox7, Grhl2, Gapdh, Hnf4a, Ephb4, Setd2, Aurka, Fgfr1op2, Tiprl, Pdhb, Brca2,
Sugp1, Nup133, Lig1, Polr1d, Dapk3, Bcas3, Klf2, Cdk13, Tmod1, Rif1, Cdkn1c, Tfrc, Rictor, Alx3, Fanca, Pdcd2, Itgav, Gata6, Mgat1, Ino80d, Mycn, Mdfi, Dlc1, Plk2, Dot1l,
Ipo4, Ror2, Adamts9, Usp8, Pak2, Nr4a3, Mthfd1, Ss18, Slc7a7, Plod3, Derl1, Fhod3, Hand1, Hand2, Cpox, Uqcc3, Bptf, Ep300, Secisbp2, Lonp1, Wdr11, Rad54l2, Nog, Fah, Slc35b4,
Pard3, Ift54, Med16, Prkci, Tedc1, Ino80, Dhcr7, Eftud2, Nsdhl, Kat7, Dnmt3b, Exosc1, Ly6e, Itga5, Csde1, Taf10, Pak4, Notch2, MORC2, Dync2i1, Kmt2b, Stx1a, Ptpn9, Wbp11, Gna13,
Lmbrd1, Usp22, Dync2i2, Cdh2, Hnrnpu, Ptbp1, Med1, Clcc1, Gata4, Sart3, Rheb, Gclc, Coq7, Rpl5, Procr, Letm1, Vhl, Chm, Ptk2, Pgp, Sfmbt2, Hacd2, Kctd10, Fadd, Ace,
P4ha1, Pagr1a, Polb, Thap1, Cdh5, Hdac1, Ift57, Eng, Scrib, Zic3, Cxcr4, Enpp2, Abi1, Aplp2, Braf, H3-3A, Six1, Htr2b, F2r, Mrps22, Chd7, Pir, Ovol2, Poglut1, Ttbk2,
Drgx, Arid3b, Mrm3, Ybx1, Kdm6a, Arnt, Mapk7, Map3k20, Mfn1, Mcm4, Mtap, Ptpmt1, Cxadr, Tm9sf3, Wnk1, Bmp8b, Mthfd1l, Ndufs7, Naca, Nr6a1, Supv3l1, Hira, Hadha, Plpp3, Fgf16,
Iws1, Diaph3, Xist, Peg10, Psmd4, Lrp1, Rev3l, Hic2, Akap17a, Pkm, Ift88, Gli3, Cybb, Cflar, Mrps25, Ptpn12, Mef2c, Tgfb1, Tenm4, Tdg, Arih2, Zmym2, Tasor, Hus1, Nubp2,
Ehmt1, Rps7, Slc8a1, Cdnf, Top2b, Rbbp6, Qki, Erf, Pnpla6, Pten, Fbxl12, Anapc15, Has2, Mlst8, Mterf3, Fbxl19, Slk, Elavl1, Uhrf1, Calu, Wasf2, Eif4h, Prkar1a, Tcf21, Meis2,
Gadd45gip1, Stk11, Fn1, Ssr1, Dlx3, Tfpi, Lig3, Brk1, Nfe2l1, Baiap2, Prdm1, Piezo1, C1qbp, Mthfd2, Tfap2c, Med23, Por, Myh9, Elp1, Pfdn5, Kras, Arhgef7, Dars1, Ddx6, Etv2,
Ncor2, Hnf1b, Tox4, Bmp4, Dld, Fgf3, Ubr5, Tgfbr1, Jup, Adar, Pkdcc, Mrpl58, Nsun4, F3, Got2, Etv6, Supt20, Acaca, Nmnat2, Pcnt, Cnnm2, Med13l, Cul5, Tpt1, Pdha1,
Cars2, Golga7, Dhx29, Pik3c3, Naa50, Zwilch, Brd2, Rttn, Raf1, Rad9a, Rrp8, Ugdh, Ankrd17, Spint1, Alppl2, Brca1, Vangl2, Ubp1, Sptan1, Bicral, Gnl3, Mtf1, Fitm2, Msx2, Junb,
Trip12, Slc33a1, Pnn, Uchl5, Ncstn, Polg, Hibch, Men1, Sfr1, Pmm2, Slc25a26, Slc12a5, Wdfy3, Itpr1, Pelo, Rtel1, Alas1, Ehmt2, Nsa2, Foxo1, Setd5, Kdm2a, Septin11, Vps26a, Sinhcaf,
Prdm15, Smc6, Asb2, Wdr59, Paics, Alg6, Mapk14, Rb1, Eif4g2, Rnaseh2b, Gjc1, Hyls1, Ddx11, B4galt5, Ubxn2a, Med31, Ilk, Ncoa6, Chchd4, Gpaa1, Pkd1l1, Cdc25a, Itgb1, Maf, Tjp1,
Vcan, Smn1, Fbxw8, Tek, Mcl1, Col27a1, Pdpk1, Pknox1, Psmg1, Cul4b, Strip1, Mtor, Pdgfra, Rad51d, Hsd17b2, Stil, Cct5, Blm, Vps4b, Stag1, Ago2, Ift172, Psip1, Zfp296, Setd1b,
Crebbp, Aff4, G3bp1, Trim28, Psph, Elof1, Dnaaf2, Sephs1, Myo1h, Eloa, Srf, Daxx, Fbxw11, Tm9sf2, Csnk2b, Gldc, Plcg1, Map4k4, Dyrk1a, Ippk, Zdhhc15, Ift46, Gdi2, Tacc3, Rprd2,
Flii, Tgfbr3, C2cd3, Gcn1, Gapvd1, Ubxn7, Commd1, Tmed2, Hhex, Atp2c1, Gnpnat1, Noa1, Slc2a1, Ndel1, Ctnnb1, Alg10, Tbx20, Hacd1, Cmtr2, Egr1, Jag1, Actg1, Mb, Bap1

Gene list: Embryonic Growth Retardation MP:0003984
